regulation of phosphoprotein phosphatase activity (GO:0043666)
Danio rerio, FishEnrichr library GO Biological Process GeneRIF

Set type: genes linked to the term through PubMed papers that mention both

Genes (11):
- cabin1 (calcineurin binding protein 1)
- ppm1f (protein phosphatase, Mg2+/Mn2+ dependent, 1F)
- nomo (nodal modulator)
- ppp1r12a (protein phosphatase 1, regulatory subunit 12A)
- dusp4 (dual specificity phosphatase 4)
- foxo1a (forkhead box O1 a)
- ppm1e (protein phosphatase, Mg2+/Mn2+ dependent, 1E)
- 558993
- ppp3ca (protein phosphatase 3, catalytic subunit, alpha isozyme)
- cdc14b (cell division cycle 14B)
- trim63a (tripartite motif containing 63a)
